Conus caracteristicus: curated Gene Ontology annotations
Source: UniProt-GOA
Evidence codes: EXP inferred from experiment

extracellular region (cellular component, GO:0005576)
- D2DGD4 (Conotoxin Ca11b): located in, EXP PMID:19428762
- P0DQN0 (Conotoxin Cca1669): located in, EXP PMID:32234761
- D2DGD3 (Conotoxin Ca11a): located in, EXP PMID:19428762
- B4YSU8 (Conotoxin ca17a): located in, EXP PMID:18584917
- P0DP16 (Contryphan-C): located in, EXP PMID:17902199
